Organism: Mus musculus
Source: MSigDB 2026.2.Mm, Mammalian Phenotype Ontology

Members (11):
Ube3a, Cebpb, Cdk4, Gja1, Csf2, Tshr, Fads2, Pgr, Cyp19a1, Fzd4, Ghr

Set: MP_IMPAIRED_LUTEINIZATION
atypical transformation of the mature ovarian follicle and its theca interna into a corpus luteum after ovulation
Exact source: MP:0003356
